subdural hemorrhage
Mus musculus, Mouse Genome Informatics, Mammalian Phenotype annotations of single-gene genotypes

bleeding into the subdural space, the potential space between the dura and arachnoid mater of the meninges around the brain

Identifier: MP:0031117
Synonyms: subdural haemorrhage
Parent terms: is a intracranial hemorrhage

Genes whose perturbation gives this phenotype (1):
- Vkorc1 (vitamin K epoxide reductase complex, subunit 1): Vkorc1<tm1.1Jobg>/Vkorc1<tm1.1Jobg> PMID:19492146
